GO term: carbohydrate transmembrane transport
Species: Danio rerio
Database: Gene Ontology annotations
Description: The process in which a carbohydrate is transported across a membrane.
Identifier: GO:0034219
Synonyms: carbohydrate membrane transport; transmembrane carbohydrate transport
Parent terms: is a carbohydrate transport; is a transmembrane transport
Child terms with annotated genes: monosaccharide transmembrane transport (22); glycerol transmembrane transport (2); carbohydrate import across plasma membrane (12)
Aspect: biological process
Evidence codes: IEA electronic annotation

Genes annotated directly (3):
- slc50a1 (solute carrier family 50 member 1): involved in, IEA
- slc5a10 (solute carrier family 5 member 10): involved in, IEA
- slc5a9 (solute carrier family 5 member 9): involved in, IEA

Further genes annotated to more specific terms (22):
- alms1 (ALMS1 centrosome and basal body associated protein)
- aqp10b (aquaporin 10b)
- aqp7 (aquaporin 7)
- fdft1 (farnesyl-diphosphate farnesyltransferase 1)
- slc23a1 (solute carrier family 23 member 1)
- slc23a2 (solute carrier family 23 member 2)
- slc2a10 (solute carrier family 2 member 10)
- slc2a11a (solute carrier family 2 member 11a)
- slc2a11b (solute carrier family 2 member 11b)
- slc2a12 (solute carrier family 2 member 12)
- slc2a13b (solute carrier family 2 member 13b)
- slc2a15a (solute carrier family 2 member 15a)
- slc2a1b (solute carrier family 2 member 1b)
- slc2a1c (solute carrier family 2 member 1c)
- slc2a3a (solute carrier family 2 member 3a)
- slc2a3b (solute carrier family 2 member 3b)
- slc2a5 (solute carrier family 2 member 5)
- slc2a6 (solute carrier family 2 member 6)
- slc2a9l1 (solute carrier family 2 member 9, like 1)
- slc2a9l2 (solute carrier family 2 member 9, like 2)
- slc45a1 (solute carrier family 45 member 1)
- slc60a2b (solute carrier family 60 member 2b)
